Organism: Homo sapiens
Source: miEAA, NPInter mature

microRNAs (47):
- hsa-miR-548m
- hsa-miR-449a
- hsa-miR-142-3p
- hsa-miR-519c-3p
- hsa-miR-182-3p
- hsa-miR-498-5p
- hsa-miR-570-3p
- hsa-miR-93-3p
- hsa-miR-20a-3p
- hsa-miR-552-3p
- hsa-miR-4272
- hsa-miR-4280
- hsa-miR-205-3p
- hsa-miR-335-3p
- hsa-miR-325
- hsa-miR-519b-3p
- hsa-miR-125b-2-3p
- hsa-miR-205-5p
- hsa-miR-34b-3p
- hsa-miR-4295
- hsa-miR-449b-3p
- hsa-miR-34a-3p
- hsa-miR-519a-3p
- hsa-miR-202-3p
- hsa-miR-605-5p
- hsa-miR-579-3p
- hsa-miR-224-3p
- hsa-miR-29b-2-5p
- hsa-miR-541-3p
- hsa-miR-1271-5p
- hsa-miR-513a-3p
- hsa-miR-1252-5p
- hsa-miR-20b-3p
- hsa-miR-106a-3p
- hsa-miR-125a-3p
- hsa-miR-34c-3p
- hsa-miR-96-3p
- hsa-miR-5590-3p
- hsa-miR-3171
- hsa-miR-548t-5p
- hsa-miR-2054
- hsa-miR-526b-3p
- hsa-miR-29c-3p
- hsa-miR-17-3p
- hsa-miR-519d-3p
- hsa-miR-106b-3p
- hsa-miR-449c-3p

microRNA set: PARD6B
